regulation of growth rate (GO:0040009)
Caenorhabditis elegans, WormEnrichr library GO Biological Process AutoRIF Predicted zscore

Set type: genes predicted for the term from their co-expression with genes already linked to it

Genes (200):
abts-3, acs-17, acy-1, acy-3, aex-3, atgp-1, B0198.3, bam-2, bar-1, bug-1, C11E4.6, C14A4.12, C26D10.6, C29H12.6, C34F6.10, camt-1, ccb-1, ccch-1, ceh-18, cest-26, che-12, che-3, ckr-2, clip-1, cpna-5,
cutl-26, daf-19, daf-5, deb-1, dep-1, dgk-5, DH11.5, dip-2, dlk-1, dnbp-1, dop-5, dyc-1, dyn-1, egl-10, egl-15, egl-19, egl-2, egl-30, egl-44, egl-8, exc-5, exc-7, F10E7.9, F14B8.5, F21D12.3,
F26F12.3, F28C1.3, F28E10.1, F32B5.7, F42C5.9, F43B10.1, F46G10.2, F54E4.3, fbxl-1, fln-2, fmil-1, frm-3, frm-7, gbb-1, gfrl-1, gid-2, gpa-7, gpcp-1, H10E21.5, H11E01.3, hda-4, hif-1, hlh-30, ikb-1, ilcr-1,
inx-1, inx-10, jip-1, jnk-1, jph-1, K02A6.3, K05F1.6, K09F5.6, kcc-2, kin-1, kin-2, kin-29, kin-36, klp-4, lad-2, lec-3, lev-10, lgc-39, lim-9, lin-14, lin-18, lin-2, lin-59, madd-4, marc-5,
mdl-1, mef-2, mfsd-6, mig-39, mlk-1, mpz-1, mrp-1, ncr-1, nep-11, nep-21, nep-26, nhr-1, nhr-14, nhr-3, nhr-45, nhr-88, nhx-4, nlg-1, nrx-1, olrn-1, pac-1, par-1, pde-1, pde-4, pdfr-1,
pef-1, pitp-1, pkc-1, plc-1, plx-2, ptl-1, ptp-1, ptp-3, qui-1, R05G6.10, ras-1, rbc-1, rbf-1, rgs-6, rhgf-1, rig-3, sad-1, saeg-1, sem-4, shn-1, sipa-1, slo-1, slo-2, sma-9, soc-2,
sol-1, spv-1, syd-1, syg-1, syx-2, T12A7.2, T13H5.1, T23F2.2, T28D6.4, tax-6, tbc-7, tmem-24, toe-4, tom-1, tpa-1, tps-1, trk-1, tub-2, unc-1, unc-10, unc-103, unc-13, unc-14, unc-16, unc-18,
unc-2, unc-36, unc-41, unc-43, unc-44, unc-49, unc-53, unc-70, unc-73, unc-79, unc-80, unc-82, unc-83, unc-9, vhp-1, W03G11.4, wdr-62, Y43F8C.3, Y54G2A.26, Y64G10A.7, Y97E10AR.1, Y9C2UA.1, ZC190.4, zfh-2, zfp-1
